# GO0006401 rna catabolic process

Organism: Mus musculus
Source: miEAA, miRWalk GO mature

microRNAs (1):
mmu-miR-541-5p
